PFOCR Pathway Figure Associations 2023
Organism: Homo sapiens
Source: Harmonizome

## PMC3043627__F1
Simplified model for the intersection of signaling pathways regulating protein synthesis and degradation (Pathway Figure Optical Character Recognition, )
Genes: EIF4E, GSK3B, MTOR

## PMC1435694__F1
Chemistry of the retinoid cycle reactions in the vertebrate retina (Pathway Figure Optical Character Recognition, )
Genes: RGR, RPE, RPE65

## PMC2854249__F1
Mammalian autophagy: core molecular machinery and signaling regulation (Pathway Figure Optical Character Recognition, )
Genes: AMBRA1, TP53INP2, ULK1, ULK2, UVRAG, VMP1

## PMC3011892__F4
Cell cycle pathway containing Treponema denticola differentially regulated genes in calvarial bone compared with sham-infected controls at P ≤ 0.05, adapted from Pathway Express and using the Kyoto Encyclopedia of Genes and Genomes nomenclature (Pathway Figure Optical Character Recognition, )
Genes: BUB3, CDK2, CDK7, PCNA

## PMC2643067__F1
De novo purine biosynthesis pathway (Pathway Figure Optical Character Recognition, )
Genes: ADSL, GARS1, GART, GMPS, PRPS1

## PMC3048826__F8
Hsp72 regulates oxidative stress-induced HMGB1 cytoplasmic translocation and release (Pathway Figure Optical Character Recognition, )
Genes: HDAC1, HMGB1, LAMP2

## PMC2891338__F1
Endotoxin binding: Schematic overview of the LPS, LBP, CD14 and TLR-4 signal transduction pathway (Pathway Figure Optical Character Recognition, )
Genes: IL6, LBP, MYD88, TLR4, TNF, TRAF6

## PMC2735908__F8
Aldosterone mediates activation of the thiazide-sensitive Na-Cl cotransporter through an SGK1 and WNK4 signaling pathway (Pathway Figure Optical Character Recognition, )
Genes: DCT, OSR1, PDK2, SGK1, WNK1, WNK4

## PMC3080795__F2
Scheme for CCM including main pathways - glycolysis/gluconeogenesis, penthaphosphate pathway, citrate cycle, overflow pathway (Pathway Figure Optical Character Recognition, )
Genes: CIT, MAL, RPIA, SUCO

## PMC1800873__F1
Progression pathway network with w = 0.8, E = 0.8 and the LH algorithm (Pathway Figure Optical Character Recognition, )
Genes: CDKN2A, GPC3, PLAU

## PMC2800957__F1
Targets for lithium's neuroprotective effects (Pathway Figure Optical Character Recognition, )
Genes: BAD, BDNF, MARCKS

## PMC1138975__S2
High-throughput metabolic state analysis: the missing link in integrated functional genomics of yeasts (Pathway Figure Optical Character Recognition, )
Genes: CIT, MAL, MET, TYR

## PMC2752022__F3
Akt-FoxO pathway in regulation of heart size (Pathway Figure Optical Character Recognition, )
Genes: AKT1, MTOR, TG

## PMC3240717__F9
Pro-inflammatory Cytokine/Chemokine Production and Breast Tumor Invasion (Pathway Figure Optical Character Recognition, )
Genes: CD44, IL1B, MYD88

## PMC2259254__F2
Balance between muscle hypertrophy and atrophy depends on whether protein synthesis is more active than degradation or vice versa (Pathway Figure Optical Character Recognition, )
Genes: GSK3B, IGF1, MTOR

## PMC2725405__F6
Regulation of IFN response genes by TLR3 signaling (Pathway Figure Optical Character Recognition, )
Genes: ATF2, IRF3, TLR3

## PMC3169181__F2
Crosstalk between host autophagy and viruses (Pathway Figure Optical Character Recognition, )
Genes: ATG12, ATG3, ATG5, CD4, MTOR, TLR7

## PMC149906__F5
A model to explain the effects of varying Fgf8 dosage on cell survival (Pathway Figure Optical Character Recognition, )
Genes: BMP4, EMX2, FGF8, FOXG1, SPRY1

## PMC2683622__F9
Protein kinase D1 is essential for MyD88-dependent TLR signaling pathway (Pathway Figure Optical Character Recognition, )
Genes: IRAK1, IRAK4, MYD88, PKD1, TRAF3, TRAF6

## PMC3169732__F6
Schematic diagram illustrating the proposed signaling pathway involved in cigarette smoke extract-induced increase in expressions of inflammatory genes in airway smooth muscle cells (Pathway Figure Optical Character Recognition, )
Genes: MYD88, TLR4, TRAF6

## PMC2806370__F3
Pathway deregulation in ovarian cancer (Pathway Figure Optical Character Recognition, )
Genes: ACD, RARA, SMO

## PMC2712453__F2
G1-phase signaling pathways inferred with different heuristics (Pathway Figure Optical Character Recognition, )
Genes: CDC20, CIB2, SWI5

## PMC2683725__F3
A subnetwork that illustrates the effect of homocystinuria on the metabolism and transport of methionine (Pathway Figure Optical Character Recognition, )
Genes: AHCY, CBS, MET

## PMC140043__F8
RelB is required for Peyer's patch development: differential regulation of p52-RelB by lymphotoxin and TNF (Pathway Figure Optical Character Recognition, )
Genes: LTA, LTB, LTBR, RELA, RELB, TNF

## PMC2748802__F18
Hypothesized descending pathway for translating emotional states or appetitive need for food, salt or water into goal-directed motor tasks (Pathway Figure Optical Character Recognition, )
Genes: ARC, NTS, SI

## PMC1603666__F9
Erk- and PI3K-Akt-dependent cascades regulating mTOR signaling (Pathway Figure Optical Character Recognition, )
Genes: EGF, MTOR, RHEB, TSC1, TSC2

## PMC3140170__F10
Nicotine signal transduction pathways (Pathway Figure Optical Character Recognition, )
Genes: BAD, CDH5, RAF1

## PMC3210925__F5a
Mapping photoautotrophic metabolism with isotopically nonstationary 13C flux analysis (Pathway Figure Optical Character Recognition, )
Genes: AGT, HPR, PGP

## PMC3057165__F1
Pathways by which toll-like-receptor signals and ligation of FcG receptor lead to the production of interleukin (Pathway Figure Optical Character Recognition, )
Genes: MYD88, SYK, TRAF6

## PMC2259464__F2
TGFB signaling pathway (Pathway Figure Optical Character Recognition, )
Genes: SMAD2, SMAD3, SMAD4

